Disease: spermatogenic failure 21
Species: Rattus norvegicus
Database: Alliance of Genome Resources disease annotations
Description: A male infertility due to acephalic spermatozoa that is characterized by acephalic spermatozoa, reduced sperm number and impaired sperm motility that has material basis in homozygous mutation in the BRDT gene on chromosome 1p22.
Identifier: DOID:0070163
Synonyms: BRDT-RELATED CONDITION; SPGF21
Parent terms: is a autosomal recessive disease; is a male infertility due to acephalic spermatozoa
Evidence codes: IEA electronic annotation

Associated genes (1):
- Brdt (bromodomain testis associated): implicated via orthology, IEA based on BRDT (Hsa)
